Gene list: NTERA2
Species: Homo sapiens
Database: Enrichr library ARCHS4 Cell-lines
Set type: genes most highly and specifically expressed in a cell line or tissue across uniformly processed public RNA-seq samples
Resource: http://amp.pharm.mssm.edu/archs4

Genes (2394):
PCBP2P1, ARHGAP28, C12orf57, RPS6P2, ZNF100, CRB2, MTRF1LP1, ERP29P1, AK3P2, MMP19, LIPH, GRM6, PROM1, ZNF557, EEF1A1P4, ATP9B, PCNX4, RND1, RC3H1, AZGP1P2, ZNF99, SPSB2, ZNF445, HLA-DPA2, H3C12,
CPB1, ALG1L11P, CCDC30, ST13P21, PROCA1, WNT2B, PLD5, ZNF587, ENPP7P5, IHO1, TAS2R50, TMEM255A, MAN1C1, AK4P5, CSPG4P12, UBE2L2, CCT6A3P, ADAM3B, OR8B9P, ZAN, WNT8A, NMRK2, LCA5L, FAM131B, PABPN1L,
NCALD, ARHGEF38, ING1, MGA, CCDC90B, PHB1P7, PPY, ZFP3, ZNF605, CCDC125, SLITRK5, NHLH2, ZNF93, SKIDA1, GADD45G, PATE3, SLC11A1, MROH3P, MTND5P26, KDM2B, ENPP7P6, RBM28, TRBV29OR9-2, OR4A14P, HEPACAM,
H2BC9, BNIP3P22, TRIM73, ADAMTSL3, LNP1, LASP1NB, NME9, PPIAP16, DCLRE1C, KRT8P29, NDUFB8P2, TMEM236, ZNF718, SPTB, IPO9, SUPT16HP1, ZBTB3, KCNJ3, PRR13P1, OR7E10P, PINLYP, WDR72, CDKL5, SULT1B1, CYYR1,
RPL36AP6, WNK3, IFT22, PRR4, CD200, HAPLN1, DNM1P24, HUNK, TEX9, RPL7L1P11, ATP1A4, TATDN1P1, BPNT1, LRCH3, IL20RB, WTIP, ZNF492, MEIS1, SUPT4H1P1, VDAC1P13, PP2D1, RARRES2P4, PLCD4, CHRNA6, LRRC74B,
PRYP3, CSPG4P11, ADGRE3, HYCC1, CNR1, TRIL, ROPN1B, B4GALNT3, EFHC1, ARHGAP44, SPDYE11, PRG4, FGF23, GBX1, CCDC87, ZNF250, LRRC73, PROX2, DDX11L2, ZNF732, CIMIP2A, SRY, ITIH5, BNIP3P40, GRM2,
NDUFA9, JAM2, CYCSP4, SPX, CRIPT, SYT6, GPR37L1, POLR1A, SP8, SOX2, CCL25, TAS2R20, DCDC1, ZNF677, IMMTP1, EEF1DP4, CYCSP29, ATP4A, PDCL3P3, KCNN3, TTLL5, GCNT1P1, MAPKAPK5, TMEM138, TAS2R13,
FANCD2OS, NDUFB4P11, SAXO1, TMEM42, PRICKLE1, SRRM4, ZNF638, RPS6KA6, ARHGEF26, TRPM5, ZNF124, SPDYE2, SUMO2P17, PLEKHA5, CYSLTR1, GRID2IP, PCDHB1, TCTN1, FAM227A, LY6G5C, SLC25A14P1, LRRD1, HNRNPDLP4, NANOGP1, BNIP3P30,
PPP1R27, SDS, ANO2, PDZD2, MTATP6P24, ST8SIA2, GPR171, EXOSC6, TCAF2, HMGB1P14, ZNF594, IGSF11, KRTAP5-3, NPAP1, SEPTIN7P2, GDF6, PRSS27, RPSAP33, OSBPL9P4, ZIM2, EGLN3P1, MTND4P32, LRRC7, PRDX3P4, ZNF583,
RPAIN, CAMK1G, NUS1P2, SLC25A18, RABL2B, CATSPERD, KLRD1, GLI3, SMG1, GABRP, SP4, STOML1, PLXNA2, GADD45B, RPL7P53, KCNG4, PPM1M, TRIM67, CCDC122, PRELID1P3, CDH23, TMEM192, RAB26, LPAR4, ZNF470,
SEPHS1P1, SEPTIN7P6, EPB41L4A, MROH2A, DDX11L8, GPR82, VDAC1P4, DOC2A, TTC7B, WDR38, BNIP3P8, NPIPB4, CAND2, LY6H, METTL21C, COL28A1, DDX11L10, HLA-DQA1, FAM149B1P1, CCNT2P1, MPV17L, SLC27A5, RAB3B, ARL17B, LMX1A,
SLC25A16, ARID1B, RGS7, ZNF736, RPL7L1P12, BDP1P, KCNC4, CNNM2, BCL2L12P1, KCNE4, RPL19P14, ADGRA2, PRODH, SRSF6, HYPK, RASGEF1B, CLCP2, GABRA5, SPACA6, NFE2L3, GDF7, MUC16, TPI1P2, ACCS, ZNF829,
ACTL7A, KHDRBS2, ZNF493, SOX13, TEX2, BTBD18, WNT4, RPL7P4, KCNK4, AHDC1, RPL17P49, DLX5, RPP14, KRABD2, CELF4, COX11P1, VRTN, BCAS3, ZNF20, CA5A, ZDHHC15, ZFYVE9P1, WDR87, ENO1P3, FCF1P8,
ZFHX2, SOX11, H2BC21, CATSPERG, PSMC1P8, LEMD1, ZNF670-ZNF695, STAG3L2, RGPD5, ZNF141, MEIOC, ZBTB32, RNF175, PVALEF, FGF5, RIMKLBP1, UNC79, CYP2AC1P, PARD6B, YY1P1, ICE2P1, SEMA5B, IL3RA, ZNF84, RPSAP38,
HNRNPA1P14, TSHZ2, PRSS53, MRPS17P1, ZNF969P, FAM106A, SLC12A5, OR6L2P, GAPDHP15, RPSAP21, OR52W1, B3GAT2, NKPD1, DENND5B, GEMIN6, HNRNPA1P29, VHLL, RUNX1T1, NODAL, MTRNR2L4, PPIP5K2, CICP20, SCIN, HRK, GUSBP3,
RPL23AP67, LRRC37A5P, PHB1P19, PPARA, NSUN7, AJAP1, TTC21A, SLCO1A2, MARCHF11, ASXL3, PXT1, GTSF1L, CELF3, RHBDL3, ZNF177, TAS2R63P, LRRC52, TBC1D10C, GADL1, H2BC6, ALG1L1P, ZNF268, HNRNPA1P18, SV2C, MTND2P21,
FAM228B, LIN28A, YRDCP2, CFAP251, MAFF, ZNF826P, SLC25A3P2, CROCCP3, QRFP, CHRNB3, BRINP1, PIANP, HNRNPCP7, ZNF676, TAS2R43, FBXL2, PLCE1, CNKSR2, CFAP54, ADAMTS4, ABCA11P, RCC2P6, SLC15A3, PGBD4, NRDE2,
ZNF793, GRIN2B, PTPRD, ALG1L2, ZNF85, NABP1, ZNF652P1, UQCRHL, IGDCC4, H3C11, KLHL41, CXCL14, SPDYE1, FAM90A1, HMCN2, VN1R93P, METTL22, MPLKIP, CCDC27, GABPAP1, ZNF418, ARHGEF33, IRF2BPL, OTX2, FEN1P1,
LMOD3, DPY19L2P2, RSPH6A, OR2L9P, ZC2HC1B, ZNF765, ZNF835, TSPAN18, WASF5P, USP17L14P, FBXL22, RBM22P2, ZNF844, TRIM59, PIEZO1P2, ZNF568, PCF11, BTBD9, HYCC2, TM4SF20, ATCAY, GDPD2, STK31, CYP27B1, MAGI2,
SETD4, GBP1P1, SPEM1, COL20A1, PFN1P4, LAT2, ASRGL1, PYY, TXLNGY, PRKG2, ZNF273, TRBV30, ZNF585A, ERICH6, UNC80, PCDHA10, ZNF611, FZD7, SETP11, SLC34A1, DIP2C-AS1, ZP1, ADGRF3, ZNF90, SOD2,
WTAPP1, RPS2P32, DNASE1L2, ZSCAN23, PRTG, SLC60A1, PHYKPL, TAS2R3, ESYT3, HMGB3P17, PARP15, NLGN4Y, ZNF471, ZNF321P, ADCY1, KRTAP10-10, NFASC, ZNF286B, ZNF66, UBL5P2, H3C8, FNDC5, RPL7L1P2, RPS2P44, ALX3,
CICP16, PHOX2A, ENPP7P10, IFNK, SLC10A1, CALHM1, SETMAR, ZC2HC1C, BNIP3P24, ARF1P2, ANGPTL7, ZNF549, MALRD1, ASTN2, STKLD1, MED17, AWAT2, RGS5, TTC36, TAS2R30, FLVCR1, SLITRK4, TAS2R7, PLA2G2E, HNRNPA1P45,
HAUS1P1, CCDC138, MUC12, KANSL1L, SCIMP, DUX4L46, PHB1P16, PGAM1P5, H2AC10P, TUBB3P1, GLI1, MPC1L, STRA6, SLC6A5, BTNL2, PEX5L, MUTYH, ATAD3C, GCNT2P1, HSD3BP5, GALNT17, DLGAP2, RPL31P47, C2CD3, BNIP3P38,
GPR179, TEX38, PODXL, BPIFB9P, HTR1DP1, ACSBG2, HMGB1P23, H2BC7, ATXN3, LCMT2, SHISAL2B, FSD2, MTCYBP3, MCCD1, SCN3B, TACR1, VTI1BP2, PTH1R, FREM2, LCT, ECT2L, ATP1A2, CLEC6A, GNAO1, SPAG17,
KANK4, MSX2P1, WASH6P, ZNG1E, FGF6, TRAF3IP3, TNRC6B, TPM3P7, ASB15, PEAK1, ACBD7, INAVA, CRYGN, SLC7A4, USP8, FGFR2, CSF2RA, ZNF726, SNX22, PTPN2P1, SDK2, YAF2, HSP90AB4P, ZNF423, UTP25,
AUTS2, SNX6P1, MIXL1, TENM4, COX20, CADM1, IPO5P1, WNT9B, THUMPD3, PLEKHG4B, ADRA1D, MSH4, MTCYBP32, MED12L, KCNK12, MED28, POU5F1P4, GRIP2, ATOH7, H3C15, NPAS4, STXBP5L, REC8, ZNF169, VN2R19P,
KLHL33, TRIM13, DNM1P38, PNRC2P1, ZFP14, SLC2A3P2, THBS3, CSTPP1, LRRC3B, HOXA2, CMTM5, HLA-V, TOR1AIP2, AK4P6, ABCA9, CXCL12, DPPA2P3, YPEL4, PCDHA5, ADAM1B, TCF7, SLC9A4, UMPS, NSUN5P1, ADAM7,
TPTE2P2, CAMK4, DENND2A, H4C4, MUC6, ZNF559-ZNF177, OR2L8, PAQR7, ZNF763, TULP1, CRYBA1, STARD8, ACKR5, CFL1P8, CLDN9, ABCC9, SCLY, TMEM191C, KMT2A, HNRNPA1P34, PYY2, SP100, CLDN11, ESR2, SLC22A20P,
MMACHC, ZNF528, TMEM212, MIP, EFNA5, CDCA3, MTCO1P55, FOXI3, LRRC69, CRTAM, HERC2P8, YIPF4, LILRB3, CDON, KCNV1, EDDM3A, NPB, VSTM5, FKBP6, ADAMTSL4, EIF1AXP2, EMG1, NYX, RHOF, WDFY2,
LRRC57, PRDM7, ZPR1, PDE12, FDPSP8, STPG2, ARIH1, TAS2R15P, PDZD9, NOPCHAP1, PKD1L3, SSBP2, KRTAP10-7, L2HGDH, ALPK3, CTSV, SETD9, GLB1L, ALKAL2, GLRA1, TRIM80P, MTND2P16, GALR1, GPR61, MCF2L2,
ITSN1, CDH8, SEMA6A, GAPDHP27, FOXR1, RPS3AP2, FOXP1, KPNA5, FAM20A, SLC35G6, TDRD10, NANOG, TM2D1, GDPGP1, CICP9, CFLAR, NAP1L6P, TIGD1, SHOX, BCDIN3D, AAK1, SLC25A48, ACSF3, POU5F2, VN1R2,
ALPL, RABGGTB, ZNF725P, PDLIM2, CIMAP2, SCN8A, SLC1A6, ZNF500, RNF222, RBM4B, TMEM134, DNAJB7, NEUROD2, ETNK1, H2BC3, FTO, MX2, ANOS2P, CLK3, TMEM120B, RAD51D, ALG1L10P, FAM220BP, BLZF2P, RARRES2P1,
ZNF774, OR52I2, TMA16P2, EIF4A2, PPP1R3F, KCNJ13, GBA1LP, LBHD1, FEM1A, ICOSLG, USP49, SLC7A10, CD80, PGAM1P9, INTS6, GOT1L1, RESF1, RPL23AP23, NLGN4X, H1-12P, HIGD2B, NUCLEOLINP1, TPM1, SPRYD4, PCDH12,
UPF3AP1, PFN1P2, H4C16, PRDX2P4, SERINC4, NEK5, INTU, ABCB5, CAMK2B, PGA4, RPS2P39, HOXB1, ELAVL3, NAV1, OR1K1, UBE2W, USP17L4, FAM90A2P, HNRNPMP1, ZNF101, NUP210L, YBX1P3, WDPCP, LDHAL6CP, SPSB4,
HNRNPA1P54, MYL6BP1, WIPF2, GABRB2, CPA1, WDR86, ARID1A, MAVS, TMEM95, C5AR2, CHRM3, KCNAB1, SCAND2P, ZNF554, S100PBP, ZNF850, TAS2R9, ENOSF1, POLR1HASP, ADAM1A, GOSR1, EGFEM1P, RPS4XP14, NUTM2G, HSPB9,
MYLK3, CCDC144A, FOXE3, BMPR1B, SHISA9, RARB, DRC9, PSMD10P1, RAX2, VDAC2P1, SLC6A18, ARL10, CYP4F24P, AGKP1, AGO3, CACNA1C, SFTPB, MYO10, NOTCH4, DAZAP2P1, RNF152, SLC25A6P3, ZNF891, GAPDHP39, SCUBE3,
FAM124A, CCND2, NDUFAF4P4, TESK2, CRHR2, IMPDH1P11, EI24, FAM90A20, GAL3ST4, OR2H2, TRPC5, FAM204CP, USP17L9P, FAM86B1, RNASE9, ZNF519, CCL22, POU6F2, ZNF257, TMEM239, CCDC24, KDM5D, RGPD2, PPP5D1P, CLDN10,
NAALADL2, NEXN, THAP2, XPO6P1, CIAO2AP1, FAM86KP, PAQR6, LRRN1, STON1, RAD54L2, U2AF1, STMN1P1, MRPL53, KATNAL2, TMEM106B, PSG2, FLG, KRT18P7, ACVR2B, PAK3, TTLL13, RILPL2, OPRD1, ST6GALNAC2, CBX3P4,
ART3, SUCLA2P3, COX6B2, GGT5, H2BC8, TEK, REV3L, HIF3A, GMFB, TPM3P9, MTHFD2P1, PCNX2, UNC93B4, NLRC3, SLC35G5, IFITM5, GPS2P2, MDM4, ETFBKMT, RPSAP48, NEIL1, SH2D7, KLHL7, SEPTIN7P9, ACOT11,
RBM22P3, PATE2, PHLDB1, TAS2R42, NPHP3, DNALI1, PON1, POLR2J2, DALRD3, UBE2V1P6, POLI, CFAP92, PAPPA, RPL26P34, ZNF729, MPI, H3-4, TRABD2B, VPS53, COL6A3, EDDM3B, SLC30A4, MSANTD1, RPL21P132, DNAAF4,
MAGEB3, GDF5, SYCP3, IMP3P2, GPR83, RABGAP1L, IDI2, SPEF1, BTF3L4P1, ACP4, ZNF397, LRRC34, CLIC6, MLYCD, CYB5R2, ZNF665, STX8P1, AGBL2, CTRC, HSPA8P18, ZNF439, KRABD5, SCRG1, MTO1, GRIN2A,
NRIP2, C1QL2, H4C13, RIPPLY3, HLA-L, ZNF462, NRK, SEPTIN7P8, ACTA2, HTATSF1P1, ST8SIA1, MYH7B, PIP5K1P2, METTL21A, CDK15, TMEM45A, RNF24, NDUFV3, H2BC20P, NRADDP, INKA2, ZNF483, H2BC15, MTND2P38, LRRC71,
ZNF264, LRIG2, ZNF433, PABPC1P1, MAP6D1, LRRTM2, BMP2KL, ZBTB20, ADAM3A, SPON1, TRIM22, CEP68, ZNF785, TMSB4Y, ECM1P1, SLC5A3, CLN5, TFAP4, SNX18P12, ZNF675, CPT1C, ZSCAN30, ZNF8, OR10J6P, MTCO3P24,
H3C3, NEDD4L, CTBP2P8, KNOP1, RCOR3, ACKR1, GJA6P, RPS6KA5, TMEM196, CNR2, FTH1P25, AGBL4, B3GALT5, VASH2, SLC39A2, STON1-GTF2A1L, KIAA1614, SHLD2P2, RPL13P4, IL5, GSTP1P1, AEBP1, CYP26C1, GSTA9P, RPSAP51,
MMP21, ZNF414, ITFG2, GSTM3P2, AKR7A2P1, ZNF506, CLCN2, PTP4A1P6, NR1I3, BEND3P2, PSMA2P1, RTL5, FLRT2, PRORSD1P, SLC22A7, RILPL1, CYP17A1, ZNF208, TRIM72, RNF215, TNFSF13B, RYR3, HRNR, PLA2G12AP1, GLIPR1L1,
ZNF440, ARHGAP42P1, CEACAM16, RBM5, AMT, RPS15AP11, SLIT1, ZNF253, TMEM266, TAS2R46, SEC13P1, INSM2, ZNF814, PRSS12, ADAM33, MRPL37P1, BRICD5, HSD3BP4, ANKS3, RASL12, MTMR9LP, FCRLB, GP1BA, ASIC2, CFAP69,
AKAP3, KIAA2012, UVRAG, SORCS3, CSKMT, SHC3, GPM6A, PMEL, DPY19L2P1, CCT6B, SPATA17, PATE1, TMEM114, IFIT1B, UNC5D, CICP17, FGD5, ANKLE2, TAS2R19, BNIP3P28, ACCSL, TAF13P2, LRRK1, PREX2, FSIP2,
BRI3BPP1, MGAT4C, MMP24, PADI6, PPP1R12B, ALOX12P2, RBPMSLP, REC114, DNAJC19P5, TREHP1, KNOP1P2, FRMD7, MARVELD2, CD5, ATP5MFP6, PRAM1, KANK3, ADCY4, SALL3, TSPAN31, ZNF560, ZNF383, TUBA3E, TGM4, TUBG1P,
BICD1, KRT18P60, C2orf92, SMPD3, FAM217A, SP7, ZNF431, USF3, TAF1D, MTND5P28, RAD51AP2, CLVS1, MPEG1, SSH1, TUBB4BP2, RPL7AP38, RIC3, TSPAN11, SMG1P1, FBXO24, GPR21, PIGP, FCER2, CD247, MASP2,
ZNF385C, ZNF454, SLC27A1, PCDHA11, PRR13P3, ORC4, HINFP, NDUFS7, P2RX4, ATG9B, RSPH10B, SLC8A2, PDK1, C1GALT1P1, YRDCP1, LEKR1, CHRND, POLR2J3, SPDYE16, LRRC4, CCDC17, FGF4, ABHD1, KMO, BTN3A2,
MIPOL1, TM2D3, HSD17B1, ST13P16, RPSAP52, VDAC2P2, GAPDHP33, OR13D1, APOBEC4, LMO3, TMEM107, ZNF98, LRTOMT, FAXDC2, SLC6A20, TSEN15P2, ZNF585B, PPP1R1A, RPL23AP29, VANGL2, RPL5P16, ZNF121, AVL9, B3GNT4, GGT6,
ARHGAP30, CHRNB2, SYT2, MX1, COA1, TCF23, SZT2, CACNA1D, RPS2P41, GLRX3P2, P2RX5-TAX1BP3, TAS2R4, SCRN3, ZC3H8, HELB, LRAT, ITGA9, DLG2, ABRA, AVIL, PTPN14, MARCKSL1P2, HAPLN4, TTLL10, BAZ2B,
SEPTIN1, SNED1, ZNF430, CD47, INGX, TPH1, PRPH2, DNAAF1, RAB3IP, WFIKKN1, KCNA6, SCAND3, PTK6, ACHE, ZC3H10, RPL34P6, TFAP2E, CIITA, KLF8, DLEU1, GPR161, MAP2K4P1, RUFY2, SPG7, SBSPON,
MYOZ3, ARHGAP25, SCN11A, GPBAR1, ZNF660, STPG1, PCSK2, CECR7, KRT18P37, ANKRD36BP2, ZNF72BP, SGPP2, TGIF2P1, ODF2L, ARID5B, ZC3H12B, CYP26A1, ZFP57, ZNF135, YTHDF1P1, SACK1F, BNIP3P15, ADAM32, FRK, SLC25A6P4,
POU5F1, GEN1, TMEM200C, SOX3, HHIPL1, TNFSF15, FCGR2A, DNAH1, BORCS8, B3GALT4, ABHD17AP3, ZBTB8B, MTND5P2, DNM1P51, TMEM235, RPL7AP71, SLC7A7, CHRM4, SPATA12, TMEM132D, MYH11, MST1, BCL2L14, PSMG4, KLB,
EFCAB14P1, PLGLB2, HNRNPA3P9, GNRHR2, PGAM1P4, RSPH10B2, TP53TG3D, POGZ, SLC2A11, NSUN4, UNC13A, H4C11, HORMAD2, SLC25A34, EIF5P1, CIDEA, PGM5P2, ABI2, PRR25, MAGOHB, SLC16A11, LRRTM4, RPS6KL1, SNX32, TBX6,
FBXO47, CDC42P4, ZNF626, HNRNPA1P68, VWA5B2, BRWD1, RNF152P1, DCUN1D3, DUOX1, ARHGAP42P4, GAS2L1P1, ZNF254, MARK2P17, MYO1H, BRI3P1, CD180, PJVK, VN2R10P, TRIML2, TBX10, ZNF790, RAD52, IRAK1BP1, CHRNB4, SFXN2,
BBS1, METTL23, SLC39A5, RABL2A, CAP2P1, HMGN2P30, BLOC1S6, ZNF730, TSPYL3, CDCA4P4, ZNF79, TRMT9B, FICD, NPY1R, KLHL34, CATIP, PTGIS, ZNF728, NANOGP2, PLEKHG7, EEF1B2P7, PRMT8, NAIP, FILIP1, CHST12,
ZSCAN10, HSPA8P15, PCDHA4, ATP4B, SLC13A4, NCAM1, ZMAT4, HACD4, GRM3, CSMD2, CYCSP52, THRSP, SP140L, IGSF6, SPMIP9, CCDC127, NBPF2P, B3GALT2, CHST5, ZNF681, GPATCH2L, CCDC38, SLC22A24, DOCK3, TYW5,
CTRB1, FRRS1L, RASEF, CACNA2D4, KCNA5, ITGB1BP2, HSF5, ZNF788P, EEF1A1P31, SIX3, PHKG1, HSPE1P27, FAM47E, LRIT2, FOXI2, PSPN, GUSBP6, ANGEL2, TIAM2, WFDC10A, PLCH2, DTNA, ZNF442, PCDHAC1, KCNC3,
DACT3, MBD5, ELOA2, KCNJ9, MAB21L3, KLHL6, GABPB1, BCAS4, NOP56, WDR82P2, TENT5B, KAT7, A3GALT2, NIBAN3, SVOPL, OR7D2, PLEKHA3, GPR151, METTL24, COL11A1, CHST4, HPCA, HADHAP1, FGF13, GYG2P1,
ANKRD18CP, CALR3, CYP2A13, DCDC2B, APOBEC3G, ZAR1L, WDR5B, AMZ1, NPM1P19, RAB12, PEX26, RBBP4P2, CSHL1, DTWD1, SIGLEC30P, EIF2S2P5, DDX25, AK5, OR4F13P, ATF4P4, LRRN4CL, ACVR2A, RNF224, UBE2D4, HSD3BP3,
LIN52, EMX2, CTBP2P2, SLC25A39P1, ACTG1P24, TMEM78, N4BP2L2, KCTD19, EMBP1, CICP7, DPP6, SLC2A3P4, CRIPTO, CC2D1B, CACNG8, RPL21P3, TSGA13, BNIP3P42, ACP6, CLN3, FMO2, ADIG, PGA5, PPM1N, CNN2P6,
H3C14, ARHGAP22, UNC5CL, OR5BH1P, REL, P2RY13, FBXO36, MYLK, CLCP1, USP9YP13, SGCG, ZNF578, CHGA, LHCGR, MARK2P6, CLDN6, STAG3L3, CAGE1, ENDOU, HHLA1, IL17C, MOG, SLC4A8, XKR4, CUX2,
SLC35E3, P2RX2, MEGF11, HAMP, USP44, CASP16P, FIGNL2, ATP10B, HEMK1, IQCN, SMAD2, C1orf94, CHST6, LENEP, P2RY14, CTBP2P5, RLIMP1, CYB5R5, MACC1, CD99P1, SFT2D3, MARCHF6, EI24P2, ATP6V0A2, ORAI2,
CCKBR, GPR62, CYP4A22, EYA1, VAMP1, ZMYND19P1, ZSCAN1, HCN4, MLLT3, PYGM, MIX23, OTUD7B, BTBD19, ZNF879, PRELID3BP3, COL2A1, FDPSP7, RBM22P4, SCAI, PBX1, DNAJA1P6, METTL21AP1, NCF2, ST3GAL2, GNGT1,
RGSL1, CBX3P7, RNF6P1, OR2H5P, ABHD12B, GRIK3, IFNA20P, TTC9B, TUBB8P1, C11orf16, NUDT8, ANHX, BGLAP, DUSP29, CLDN18, CLN8, TMEM130, POU3F1, TRIM64FP, TSC22D2, CDC5L, PRRT3, PCDHGB9P, HAS1, HTRA4,
OLA1P3, ZNF26, DDX18P6, TCF24, FBXL9P, CLCN1, CLDN5, RYR2, CADPS, SRP72P2, ZNF714, TMEM182, MKLN1, ORC6, CNOT7, TLCD3B, KCNJ6, SLC25A6P5, ACKR3, HAND1, SLFN12L, PMS2P2, PCDHGC5, KLLN, ZBTB8A,
FAM90A26, CMKLR2, PCDHB5, NOX4, SAMD14, MYCN, HINT3, COL8A2, ZNF114, ZACN, ZNF708, NRXN1, SLA2, GNB3, CA14, MARK2P8, RAB21, HAS3, TFAP2B, PCDHGA10, PHC3, ICA1L, FAM106DP, H2AZP1, SPATA1,
HDAC1P2, HEATR9, H2BC26, TMEM132B, RPL15P4, FAM86EP, TMEM97P1, REXO1L1P, KRTAP10-12, CCR4, STAB1, FLYWCH1P1, GH2, GPR18, SINHCAFP3, ZNF771, ECEL1P1, ADNP, PHC1, BNIP3P27, CORT, HES7, PTPRZ1, FGF8, SSTR2,
RPL21P23, POGK, SULT1A1, MPL, RNF32, SLC28A2, GRIK5, SYDE2, INSYN2A, DNMT3A, BEST1, ZNF91, ASNSP3, ZIK1, RGS16, CLUHP6, POU5F1P6, GABRR1, ZKSCAN3, NUP210P1, UNC13C, RUNDC3B, ASPG, MED28P7, KDM8,
PDHA1P1, H2BC10, APOL4, SIAE, DPYSL5, POU3F4, ZNG1C, SLC22A8, CLEC2D, GATA3, ZNF347, SMARCE1P1, RCC2P4, TPM3P1, ANKRD53, TRIM45, TOGARAM2, HMGB1P39, COL22A1, ZNF589, LTO1, TDRD12, GOLGA2P5, PEBP1P1, L1TD1,
PACRGL, SRGAP2, CCK, OGFOD1P1, SLFNL1, DOCK7, EML6, RASL11B, NDUFB5P2, OTUD4P1, ITLN2, PDGFA, RPL7P14, PLGLB1, B4GALNT2, SFR1P1, ZNF75A, GPR162, GRM8, OR52I1, MKRN2OS, FOXD4L1, OR7E100P, NDUFB9P1, LETM2,
EFEMP2, ITGA11, NBPF9, MORN3, IGDCC3, ELOA3DP, OAZ2, SHMT1P1, FLG2, AQP11, ENPP7P1, SSPOP, SALL4, FAM186B, MORN1, RBPMS, H2AC21, TRIM17, ASB3, ALG11, FSCN3, COX6A2, TAS2R41, SOX21, SRMP2,
FAT3, LETM1P2, H3C10, NANOS1, VTI1BP4, BTBD7P1, NIP7P2, SFT2D2, ADAMTS12, APOOL, RNF113B, PTP4A2P2, ACACB, EFS, ST6GAL2, CLEC19A, GRM7, ST13P14, IL10, CLEC4D, PSMA6P2, TMEM68, METTL2A, PLAG1, LAG3,
PDSS1P2, RNF168, CATSPER4, NUTM1, PNLIPRP1, GPR85, FAM184B, DDX11L1, TNNT2, TTC6, SLCO1B1, MAGEL2, ALX1, NMD3, LRRC41, LRRC55, H4C5, NRXN3, ARIH2OS, EPHX3, TBCK, STAG2, CIMAP1A, GPR173, CRYZL1,
ODCP, MTATP6P13, SARM1, GPATCH11P1, MAPK6P2, CRYBB2P1, PRDM14, GLP1R, EEF1A1P25, MTND4P16, BNIP3P33, RPS5P2, LEAP2, PLIN4, ZBTB25, MROH7, DNASE1, SERTM2, AP4S1, HTR2B, SLC5A2, ACTL10, MBD3L1, YARS2, DBP,
MTND2P32, THA1P, PTBP2, MYL10, CDC42EP3P1, ZC3H11B, ZNF7, ADPRH, TYRO3, TBC1D8B, IFNLR1, TSPAN10, ZNF429, TRIM52, SYNGAP1, TAS2R12P, SLC24A5, ERVW-1, CPXM1, CD4, YBX1P8, ZNF334, TRIM64EP, ZNF738, NEUROD1,
ALPG, HMGB1P7, COL6A6, TMC5, RPL13AP, ZPBP, ZNF682, PPP1R1AP1, ZIC3, OAZ3, PKNOX2, ELOA3P, RGMA, NEDD4, CYP3A5, NHSL2, CPT2, HES1, SLC19A3, ZNF302, RARRES2, ZNF667, NPM1P11, ZNF680, HNRNPRP1,
KATNBL1P3, GTPBP8, BACH2, LRP6, GDF3, MSR1, PRRG3, DPPA4, L3MBTL1, OR10AD1, H4C14, C5AR1, ETF1P2, AXL, CICP27, CACNA1B, MYO15A, KIF6, RPL26P3, UGT1A13P, RSRP1, PRMT1P1, SLC25A2, ZNF709, HNRNPDLP2,
FAM86FP, NECAP1P2, ADAMTS9, HPGDS, CHFR, HCRTR1, GPR19, AGO1, TIGAR, LRP2, RPAP2, TRIM71, SMG1P7, TAS2R14, SLC25A45, TYRO3P, RSL24D1P3, NTMT2, SUMO2P18, GGCX, FBN3, FGFR1, CCDC141, VDAC1P11, EDAR,
DACT1, KCNT2, ZNF154, IGSF9, CNTN2, KLF3P1, RPRM, SLC30A7, ZNF663P, CYB561A3, MTATP6P19, ANKRD30BL, CPSF4L, CCNB2P1, ERN2, RAB11FIP1P1, SCYL3, ZNF117, ZAR1, RPL36P18, CA15P1, RPL17P17, ZNF791, IFFO1, YPEL5P2,
MUC4, ZNF486, PDE4C, RS1, ADGRG4, GLIPR1L2, GAPDHP45, ZNG1F, CXXC4, MED9, MSI1, NEGR1, PDZD7, CBY3, EYS, NANOGNBP2, MTCO3P40, PIAS2, SPIN2A, LDHAL6A, CCT8L1P, GSG1, FOXD4L4, KIAA1328, GAS2L2,
CLDN24, TAS2R8, H2BC18, SLC25A37, ZC3H6, FAM201B, ZNF382, NTRK3, PCBD2, SCUBE1, ATP5F1A, CNOT2, ZNF107, SALL1, ZFR2, DBIL5P, TTC34, NUDT6, ZNRF2P3, RFTN2, TREH, BSN, SMIM10L1, MOCS3, OR55B1P,
SLC3A1, GFRA1, RPL23AP40, H4C15, GRHL3, ITGAX, NXNL2, ATP5MC1P1, CHN2, SRGAP3, SMAD6, ZNF567, FOXD4L3, RRN3P1, GNG3, MTND2P23, GRIN3A, GRAMD4P3, CHEK2P2, PCSK7, CD160, CDC27P3, POM121L14P, GAPDHP54, CHCHD4P3,
H2AC11, USP17L1, FDPSP4, ANKAR, ZNF426, PCDHA9, ERVV-1, CENATAC, ASB18, ZNF688, PDZK1P1, MYO1F, CFAP221, DCAF13P2, SLC7A3, SACK1E, CICP2, TRNAU1AP, ARMCX4, USP6, PRKY, FAM227B, SLC15A1, SHROOM4, KCNJ2,
DDX11, ZNF876P, DRC8, SCGB2B3P, SLC24A2, RPS20P22, PKD1L2, STK32A, ECEL1P3, SPDYE8, NDUFB4P5, ZNF200, LOC102724560, ACYP2, RPS4XP10, LRRN4, BCRP3, YWHAQP5, BEST4, USF1P1, PNOC, PRELP, DDX18P5, USP17L2, SFRP2,
SAPCD2P3, TSSC2, VN1R85P, IL1RAPL2, PPP1R26P1, RPS3AP42, IQCC, DAAM2, IKZF3, POLHP1, TTLL9, LPAL2, NDUFB11P1, CEP295, CHRNG, PCDH9, CBX3P5, ZNF849P, NPM1P43, MTND2P26, GPR34, KLHL35, ZMYND12, FAM163B, NDUFB8P1,
IGF1, REM2, PCDHA7, COX20P2, ZNF724, HMGB4, CD163, E2F3P2, CTRB2, ATF7IP, PDE6B, KCNJ15, MAP3K12, NAALAD2, LONRF2P1, ELMO1, RNF151, OR2X1P, ISLR, ZNF415, ZNF713, PMS2P11, KIR3DX1, SYN1, MCMDC2,
RAD51AP1P1, ZDHHC24, RPL21P12, CICP5, FAM221A, EGR2, ITGB3BP, ISG20, RO60, THNSL2, WEE1, AP1M1, ZNF846, FAM220CP, EFCAB12, ST8SIA3, ERV3-1, ZPR1P1, ARHGEF9, IL18BP, AKAP17BP, H2BC14, HSPE1P22, ZNF555, GSTM5P1,
ZNF43, ARMCX2, KLHDC9, ZNF70, TMEM116, USP51, ADGRE4P, BNIP3P29, LCTL, PTCH1, OPHN1, RIBC1, ZNF562, KLHL10, CACYBPP3, OR52V1P, CADM3, ZNF354B, RXFP4, PKDCC, FER1L5, PIWIL2, CACNA1A, GLRA4, PEG3,
PKP2, SETD6, BMPR1AP1, GALNT8, GPR78, TRPV6, MEMO1P4, CTC1, CLVS2, KCNA2, LRRC37A, OR7E94P, MORC4, RPL13AP17, RAD17P2, SETP10, OR2L13, SYT14, ZC3H11D, MYOZ1, MDM2, NEK4P2, CCDC150, SFTPC, ZNF487,
FKBP11, H4C10P, ZKSCAN7, CECR2, THY1, GAPDHP51, GPA33, RPL12P44, ZNF843, TP53TG3, CDY4P, HEATR4, GJB7, CCDC192, CTAGE14P, LRRC4C, PDPK2P, OLIG3, DDX11L5, DDX11L16, COL24A1, HTR7P1, FNDC8, GNL2P1, ASPA,
SLC60A2P1, MLN, DRAXIN, MTFR1L, HNF1A, HS3ST1, GNAQP1, GLI2, FOXD4L5, NRG4, WDR74, TSLIG3C, ZNF789, XKR9, INTS3, SPDYE9, TMEM178B, GDF11, PRSS48, SLC44A3-AS1, BNIP3P16, LHX4, ECEL1P2, TTYH1, CFAP100,
ZNF840P, USH2A, ENO1P2, HERC2P5, CXCR6, NPFFR1, RRM2P2, PTCHD1, ZNF320, ACAP1, RYKP1, MTND1P6, GBP4, KRT18P4, DLGAP3, FBXO48, CARD9, KCND3, BSCL2, PRKAG3, MEX3A, KCNB1, FAM163A, DMAC2L, ZNF766,
TMEM215, CATSPERB, DIPK1A, NHERF4, GSTZ1, PMP2, ANKLE1, EMC3-AS1, ILF2P1, RPS24P16, RDH16, HMGN1P33, ISLR2, CHD2, B3GAT1, ZNF737, ADCY2, PCDHGA11, TRIM41
